Organism: Homo sapiens
Source: ChEA3 tissue library, osteoblast
Content: genes co-expressed with the factor in samples of this tissue

Co-expressed genes (300):
GUCY2D, TRIM69, SLC15A3, IL22RA1, CD82, IFITM1, BAX, ABHD8, STXBP2, SAMHD1, DOC2A, FUZ, RP5-875O13.6, IRF7, FCHO1, BTN3A2, RNF114, H1-0, DENND2A, SEMA4D, NFKBIE, ELF3, TCF21, GRTP1, LY6E,
MAP2K7, CNPY3, FCMR, GRAPL, RPL28, CPT1C, CCDC24, CMBL, PIDD1, ZFYVE19, IFIH1, RP11-15E1.6, IFI6, AKR1B1, RPL13, CLMN, FTH1, UBOX5, GYPC, EIF4BP7, OTOF, EHMT2, NOP53, HLA-F, TARS2,
NINJ1, NFKB2, APOBEC3F, CASP1, UBE2L6, ENPP7, ZNF219, LAMC3, FDXR, TMEM205, GRHL1, RELB, PAF1, MYLKP1, KLC4, RPL8, CXCL1, DRD3, CNNM1, RP11-192H23.4, BEX3, MYO7A, KRT8P48, GARIN3, AC016908.1,
ADIPOR1P2, ANKRD26P3, CRYGEP, CTC-344H19.6, CTC-394G3.2, CTD-2026D23.1, HNRNPH3P1, MTND6P25, OR1D2, OR2AJ1, OR4F14P, OR5D13, OR7A11P, OR7E85P, OR7H1P, OR8B12, RP11-197P3.1, RP11-307N16.7, RP11-758H6.1, RP11-796L2.1, RP4-775D17.1, SDHDP1, VN1R96P, XXBAC-BPG118E17.10, RP11-795A2.2,
AC008132.13, HLA-B, KRTAP13-3, ANKRD33, AMDHD1, RAX, OCEL1, GPN2, HTR1E, APOBEC3G, TRABD2A, CPXM1, RUNDC3A, RP11-321E2.6, SUGP1, MED29, OAS1, SIPA1, TNIP1, ACBD4, MAG, PRSS59P, MDK, FOXO4, KIR2DL3,
DENND1A, VRK3, KRT18P6, SPIRE2, APOBEC3C, SHF, PHYHD1, DNAJC22, IRF3, MAP4K2, OAZ2, IP6K2, UCN3, SLC52A1, OTP, KNCN, IFITM3, MED9, CYFIP2, FKBP8, CD34, MTUS2, SLC19A3, PHLDB3, AADACL4,
MMP27, PLTP, OR4N1P, PRAMEF11, RETNLB, KCNIP3, CD79B, AFMID, TRAPPC1, TBPL2, SH3BP1, FLT3LG, TMEM91, PLSCR1, TIPE1, C1QTNF1, ETNK2, B2M, INPP5D, THOC6, PKD1L2, FLOT1, TLE5, TAF8, APBB1,
RPL36P2, HSD17B1, MFSD2B, PEX11A, GSDMD, NFKBIA, ECH1, MFSD6L, CFC1, FBXO27, CACNA1A, REG3G, AGTRAP, GPR139, SHE, SULT2B1, C19orf84, CLIC6, BCRP2, YBX3, STAP2, PAAF1, SLC68A1, MX2, RP11-1348G14.7,
RP11-302F12.2, CLEC11A, PIM3, PELP1, RPS3, JADE2, ZNF90, IFNLR1, GPX1, SUPT5H, ZNF581, DGAT2, BRD8, SLC25A51P1, PRKG2, SFRP1, COQ8A, CIAO3, VWCE, KIF5A, TMEM132A, DRD5P2, NPAP1P6, IFIT3, HCFC1R1,
ROM1, PSMB9, PLEKHB1, PPP1R10P1, PNPLA2, CMTM5, MAPK13, SALL1P1, CTD-2509G16.3, WBP1, GCH1, SYNGR1, PLD6, HOXB1, DENND2D, RNASE10, PTOV1, CCDC85B, METTL21A, CHEK2, RTBDN, SLC17A3, KLK1, SOD2, H1-10,
UBALD2, GNL1, OR4D8P, SLC25A5P9, AC079325.5, AP006294.2, C10orf120, CTD-3187F8.12, CYB5AP4, GLT6D1, KRTAP19-4, NMNAT1P2, NMS, OPN1MW3, OR4K6P, OR56A3, OR7A10, PRSS38, RARRES2P3, RP11-112L18.1, RP11-447E20.1, RP11-53M11.5, RP11-548K12.9, SLC2AXP1, SPINT3,
RPS9, FA2H, KRTAP4-6, C15orf40, GOLGA2P6, COASY, SAA2-SAA4, NAT14, CLK3, LLGL2, ST6GALNAC6, SLC12A3, SLC25A28, CSF3, RTP4, CTD-2576F9.1, MREG, ARRB2, HLA-C, UCKL1, SLC37A2, SLC22A20P, RPL7A, AL023875.1, RPL18A

Transcription factor: ZNF385A (zinc finger protein 385A)
